microRNA set: liver cirrhosis
Species: Mus musculus
Database: miEAA, MNDR mature

microRNAs (6):
mmu-miR-29a-3p, mmu-miR-200a-3p, mmu-miR-29b-3p, mmu-miR-378a-3p, mmu-miR-122-5p, mmu-miR-128-3p
